GO term: negative T cell selection
Species: Rattus norvegicus
Database: Gene Ontology annotations
Description: The process of elimination of immature T cells which react strongly with self-antigens.
Identifier: GO:0043383
Synonyms: negative T lymphocyte selection; negative T-cell selection; negative T-lymphocyte selection
Parent terms: is a T cell selection
Child terms with annotated genes: negative thymic T cell selection (14)
Aspect: biological process
Evidence codes: IEA electronic annotation; ISO sequence orthology

Genes annotated directly (1):
- Themis (thymocyte selection associated): involved in, IEA; ISO

Further genes annotated to more specific terms (14):
- Atg5 (autophagy related 5)
- Spn (sialophorin)
- Dock2 (dedicator of cytokinesis 2)
- Cd28 (Cd28 molecule)
- Ccr7 (C-C motif chemokine receptor 7)
- Fas (Fas cell surface death receptor)
- Shh (sonic hedgehog signaling molecule)
- Aire (autoimmune regulator)
- Ptprc (protein tyrosine phosphatase, receptor type, C)
- Zap70 (zeta chain of T cell receptor associated protein kinase 70)
- Gli3 (GLI family zinc finger 3)
- Mink1 (misshapen-like kinase 1)
- Cd74 (CD74 molecule)
- Cd3e (CD3 epsilon subunit of T-cell receptor complex)
